protein localization to Golgi membrane
Dictyostelium discoideum, Gene Ontology annotations

A process in which a protein is transported to, or maintained in, a location within a Golgi membrane.

Identifier: GO:1903292
Synonyms: protein localisation in Golgi membrane; protein localisation to Golgi membrane; protein localization in Golgi membrane
Parent terms: is a protein localization to Golgi apparatus; is a protein localization to membrane
Aspect: biological process
Evidence codes: IBA biological aspect of ancestor

Genes annotated directly (2):
- arl5 (ADP-ribosylation factor-like protein): involved in, IBA
- arrL (ADP-ribosylation factor-related): involved in, IBA
